# gastric inhibitory peptide signaling pathway

Organism: Sus scrofa
Source: Gene Ontology annotations
Aspect: biological process
Evidence codes: IDA direct assay; IEA electronic annotation

A G protein-coupled receptor signaling pathway initiated by gastric inhibitory peptide (GIP) binding to its receptor on the surface of a target cell, and ending with the regulation of a downstream cellular process, e.g. transcription.

Genes annotated directly (2):
- GIP (gastric inhibitory polypeptide): involved in, IDA PMID:26572091; IEA
- GIPR (gastric inhibitory polypeptide receptor): involved in, IEA

Identifier: GO:0038192
Synonyms: gastric inhibitory polypeptide receptor signaling pathway; GIP signaling; glucose-dependent insulinotropic polypeptide signaling
Parent terms: is a G protein-coupled receptor signaling pathway
